Organism: Aspergillus nidulans FGSC A4
Source: Gene Ontology annotations
Aspect: biological process
Evidence codes: IEA electronic annotation

Genes annotated directly (1):
- pyrG (orotidine-5'-phosphate decarboxylase pyrG): involved in, IEA

Further genes annotated to more specific terms (22):
- ANIA_00271 (bifunctional dITP/dUTP diphosphatase)
- ANIA_00474 (uracil phosphoribosyltransferase)
- ANIA_00490 (putative CTP synthase)
- ANIA_00919 (uncharacterized protein)
- ANIA_05884 (orotate phosphoribosyltransferase pyrF)
- ANIA_05909 (protein pyrE)
- ANIA_05999 (carbamoyl-phosphate synthase (glutamine-hydrolyzing) CPA2)
- ANIA_07028 (uncharacterized protein)
- ANIA_07502 (uridine kinase family protein)
- ANIA_08009 (4-amino-5-hydroxymethyl-2-methylpyrimidine phosphate synthase)
- ANIA_08213 (bifunctional thymidylate/uridylate kinase)
- ANIA_08869 (uracil phosphoribosyltransferase)
- ANIA_10131 (dihydroorotase)
- ANIA_10472 (bifunctional hydroxyethylthiazole kinase/thiamine-phosphate diphosphorylase)
- ANIA_10762 (DNA-directed DNA polymerase alpha catalytic subunit POL1)
- ANIA_11124 (putative dUTPase)
- ANIA_11146 (cytidine deaminase)
- cpa-1
- pyrABCN
- swoH
- thiA (thiamine thiazole synthase thiF)
- ura6 (uridylate kinase ura6)

GO term: pyrimidine-containing compound biosynthetic process
The chemical reactions and pathways resulting in the formation of a pyrimidine-containing compound, i.e. any compound that contains pyrimidine or a formal derivative thereof.
Identifier: GO:0072528
Synonyms: pyrimidine and derivative biosynthetic process; pyrimidine-containing compound anabolism; pyrimidine-containing compound biosynthesis; pyrimidine-containing compound formation; pyrimidine-containing compound synthesis
Parent terms: is a biosynthetic process; is a pyrimidine-containing compound metabolic process
Child terms with annotated genes: pyrimidine nucleotide biosynthetic process (16); pyrimidine-containing compound salvage (3); pyrimidine nucleobase biosynthetic process (9); thiamine-containing compound biosynthetic process (4); pyrimidine nucleoside biosynthetic process (2)
